# trigeminal V principal sensory nucleus

Organism: Mus musculus
Source: Alliance of Genome Resources curated wild-type expression
Aspect: anatomical structure

Genes expressed here (6):
- Hspb8 (heat shock protein family B (small) member 8): (TS28, RNA in situ) PMID:22213583
- Cbln2 (cerebellin 2 precursor protein): (TS28, RNA in situ) PMID:16930405
- Mapk4 (mitogen-activated protein kinase 4): (TS28, RNA in situ) PMID:20956558
- Stx12 (syntaxin 12): (TS28, immunohistochemistry) PMID:12172780
- Prmt8 (protein arginine N-methyltransferase 8): (TS28, RNA in situ) PMID:17512914
- Med1 (mediator complex subunit 1): (TS28, RNA in situ) PMID:12270043

Identifier: EMAPA:37773
Parent terms: is a trigeminal V sensory nucleus
